Organism: Candidozyma auris
Source: Gene Ontology annotations
Aspect: molecular function
Evidence codes: IEA electronic annotation

Genes annotated directly (2):
- CJI97_004615: enables, IEA
- CJI97_004130: enables, IEA

GO term: pyridoxamine phosphate oxidase activity
Catalysis of the reaction: pyridoxamine 5'-phosphate + H2O + O2 = pyridoxal 5'-phosphate + NH4+ + H2O2. This activity can also oxidize pyridoxine 5'-phosphate to pyridoxal 5'-phosphate + H2O2.
Identifier: GO:0004733
Parent terms: is a oxidoreductase activity, acting on the CH-NH2 group of donors, oxygen as acceptor
